Organism: Mus musculus
Source: Gene Ontology annotations
Aspect: biological process
Evidence codes: IDA direct assay; IEA electronic annotation; IMP mutant phenotype; ISO sequence orthology; ISS sequence or structural similarity

Genes annotated directly (6):
- Fkrp (fukutin related protein): acts upstream of or within, IMP PMID:15574464
- Frey1 (Frey regulator of sperm-oocyte fusion 1): involved in, IDA (occurs in spermatid) PMID:35960805
- Gja1 (gap junction protein, alpha 1): involved in, ISO
- Hspa5 (heat shock protein family A (Hsp70) member 5): involved in, ISS; IEA; ISO
- Kdelr2: involved in, ISS; IEA; ISO
- Rer1: involved in, ISS; IEA; ISO

Further genes annotated to more specific terms (9):
- Pck1 (phosphoenolpyruvate carboxykinase 1, cytosolic)
- Akt1 (Akt serine/threonine kinase 1)
- Erlec1
- Insig1 (insulin induced gene 1)
- Insig2 (insulin induced gene 2)
- Kdelr1
- Kdelr3
- Os9 (amplified in osteosarcoma)
- Grik5 (glutamate receptor, ionotropic, kainate 5 (gamma 2))

GO term: maintenance of protein localization in endoplasmic reticulum
Any process in which a protein is maintained in the endoplasmic reticulum and prevented from moving elsewhere. These include sequestration within the endoplasmic reticulum, protein stabilization to prevent transport elsewhere and the active retrieval of proteins that escape the endoplasmic reticulum.
Identifier: GO:0035437
Synonyms: maintenance of protein localisation in endoplasmic reticulum; maintenance of protein localization in ER; maintenance of protein location in endoplasmic reticulum; maintenance of protein location in ER; protein-endoplasmic reticulum retention; protein-ER retention
Parent terms: is a maintenance of protein localization in organelle; part of protein localization to endoplasmic reticulum
Child terms with annotated genes: protein retention in ER lumen (7); SREBP-SCAP complex retention in endoplasmic reticulum (4)
